# Astrocytes, Cerebella

Organism: Mus musculus
Source: singleCellBase
Tissue: Cerebella

Markers, PMID 30220501 (1):
- Slc1a3 (solute carrier family 1 (glial high affinity glutamate transporter), member 3)

Papers: A Single-Cell Transcriptional Atlas of the Developing Murine Cerebellum
